Organism: Mus musculus
Source: miEAA, miRBase Seed family mature

microRNAs (1):
mmu-miR-1224-5p

microRNA set: UGAGGAC
